Organism: Mus musculus
Source: Gene Ontology annotations
Aspect: biological process
Evidence codes: IMP mutant phenotype

Genes annotated directly (3):
- Fcgr2b (Fc receptor, IgG, low affinity IIb): acts upstream of or within, IMP PMID:12385742
- Foxj1 (forkhead box J1): involved in, IMP PMID:16002694
- Ptpn6 (protein tyrosine phosphatase, non-receptor type 6): acts upstream of or within, IMP PMID:9254656

Further genes annotated to more specific terms (6):
- Susd4 (sushi domain containing 4)
- Cr1l (complement C3b/C4b receptor 1 like)
- Cd46 (CD46 antigen, complement regulatory protein)
- C4bp (complement component 4 binding protein)
- Zp3r (zona pellucida 3 receptor)
- Cr2 (complement receptor 2)

GO term: negative regulation of humoral immune response mediated by circulating immunoglobulin
Any process that stops, prevents, or reduces the frequency, rate, or extent of a humoral immune response mediated by circulating immunoglobulin.
Identifier: GO:0002924
Synonyms: down regulation of humoral immune response mediated by circulating immunoglobulin; down-regulation of humoral immune response mediated by circulating immunoglobulin; downregulation of humoral immune response mediated by circulating immunoglobulin
Parent terms: is a negative regulation of immunoglobulin mediated immune response; is a negative regulation of humoral immune response; is a regulation of humoral immune response mediated by circulating immunoglobulin
Regulates: negatively regulates humoral immune response mediated by circulating immunoglobulin
Child terms with annotated genes: negative regulation of complement activation, classical pathway (6)
